# congenital nongoitrous hypothyroidism 4

Organism: Homo sapiens
Source: Rat Genome Database disease ontology annotations
Evidence codes: IAGP association of genotype and phenotype

A congenital hypothyroidism characterized by a permanent thyroid deficiency present at birth and resulting from deficiency in TSH synthesis that has material basis in homozygous mutation in the TSHB gene on chromosome 1p13.

Genes annotated directly (1):
- TSHB (thyroid stimulating hormone subunit beta): IAGP from ClinVar; IAGP from OMIM; IAGP from ClinVar PMID:11297590; 2 more

Identifier: DOID:0070123
Synonyms: CHNG4; deficiency of thyroid-stimulating hormone; ISOLATED THYROID-STIMULATING HORMONE DEFICIENCY; isolated thyrotropin deficiency; pituitary cretinism; TSHB-RELATED CONDITION
Parent terms: is a autosomal recessive disease; is a Congenital Nongoitrous Hypothyroidism
